Stabilizer of axonemal microtubules family (SAXO)
Homo sapiens, HGNC gene groups

References: PMID:25673876, PMID:22355359.

Identifier: HGNC group 2238

Members (6):
SAXO1 SAXO2 SAXO3 SAXO4 SAXO5 SAXO6
